Organism: Gallus gallus
Source: Gene Ontology annotations
Aspect: biological process
Evidence codes: IEA electronic annotation

Genes annotated directly (1):
- NT5E (5'-nucleotidase ecto): involved in, IEA

Further genes annotated to more specific terms (24):
- HKDC1 (hexokinase 2)
- HK2 (hexokinase 2)
- HK1 (hexokinase 1)
- PKLR (pyruvate kinase, liver and RBC)
- ENO4 (enolase family member 4)
- GPI (glucose-6-phosphate isomerase)
- PFKM (phosphofructokinase, muscle)
- PGAM1 (phosphoglycerate mutase 1)
- GAPDH (glyceraldehyde-3-phosphate dehydrogenase)
- ADPGK (ADP dependent glucokinase)
- PFKP (phosphofructokinase, platelet)
- PFKFB2 (6-phosphofructo-2-kinase/fructose-2,6-biphosphatase 2)
- ALDOC (aldolase, fructose-bisphosphate C)
- GCK (glucokinase)
- TPI1 (triosephosphate isomerase 1)
- ENO2 (enolase 2)
- ENO1 (enolase 1, (alpha))
- PGK2 (phosphoglycerate kinase 2)
- BPGM (bisphosphoglycerate mutase)
- ALDOB (aldolase, fructose-bisphosphate B)
- PFKL (phosphofructokinase, liver type)
- ALDOA
- HK3 (hexokinase 3 (white cell))
- ENO3 (enolase 3 (beta, muscle))

GO term: ADP catabolic process
The chemical reactions and pathways resulting in the breakdown of ADP, adenosine 5'-diphosphate.
Identifier: GO:0046032
Synonyms: ADP breakdown; ADP catabolism; ADP degradation
Parent terms: is a purine ribonucleotide catabolic process; is a purine ribonucleoside diphosphate catabolic process; is a ADP metabolic process
Child terms with annotated genes: glycolytic process (24)
